TORC2 signaling
Canis lupus familiaris, Gene Ontology annotations

A series of intracellular molecular signals mediated by TORC2; TOR (rapamycin-insensitive companion of TOR) in complex with at least Rictor (regulatory-associated protein of TOR), or orthologs of, and other signaling components.

Identifier: GO:0038203
Synonyms: TORC2 signal transduction
Parent terms: is a TOR signaling
Aspect: biological process
Evidence codes: IBA biological aspect of ancestor; IEA electronic annotation

Genes annotated directly (2):
- MTOR (mechanistic target of rapamycin kinase): involved in, IBA; IEA
- SYAP1 (synapse associated protein 1): involved in, IBA; IEA

Genes annotated directly: involved in, IEA (7):
PRR5 PINK1 SESN3 MLST8 RICTOR PRR5L MAPKAP1
